GO term: opsin transport
Species: Rattus norvegicus
Database: Gene Ontology annotations
Description: The directed movement of an opsin (a G protein-coupled receptor of photoreceptor cells) into, out of or within a cell, or between cells, or within a multicellular organism by means of some agent such as a transporter or pore.
Identifier: GO:0036372
Parent terms: is a protein transport
Aspect: biological process
Evidence codes: ISO sequence orthology

Genes annotated directly (2):
- Ift20 (intraflagellar transport 20): acts upstream of or within, ISO
- Kif3b (kinesin family member 3B): involved in, ISO
